CBX6 (chromobox 6)
Homo sapiens, GTRD 20.06

Method: at least one ChIP-seq meta-cluster of the factor in the promoter, -1000 to +100 bp from the transcription start site

Bound genes (2765):
A1BG-AS1, AAAS, AAMP, AAR2, ABCA6, ABCA9, ABCC9, ABCD3, ABCD4, ABHD16A, ABHD17B, ABRAXAS2, AC002310.2, AC002310.4, AC002456.1, AC002563.1, AC005008.2, AC005162.2, AC005332.4, AC005519.1, AC005828.4, AC005972.1, AC005972.3, AC006482.1, AC007405.3,
AC007563.2, AC007731.3, AC008063.2, AC008080.3, AC008443.4, AC008572.1, AC008738.1, AC008760.2, AC008914.1, AC009127.1, AC009133.4, AC009309.1, AC010894.3, AC011374.1, AC011445.2, AC011815.1, AC012150.1, AC013451.2, AC015726.1, AC015726.2, AC016257.1, AC016877.3, AC018521.3, AC018607.1, AC018730.1,
AC020934.2, AC021491.3, AC022098.4, AC022146.2, AC022509.4, AC025262.1, AC025370.1, AC025766.1, AC026316.2, AC027796.1, AC053503.5, AC067838.1, AC068205.2, AC068389.2, AC068792.1, AC073288.1, AC073508.3, AC073896.4, AC074286.1, AC079305.1, AC079313.2, AC079414.3, AC090844.2, AC091133.3, AC091271.1,
AC091564.2, AC092119.2, AC092143.2, AC092720.1, AC092747.1, AC093249.2, AC093503.1, AC096736.1, AC099314.1, AC099508.1, AC099509.2, AC099786.1, AC104662.2, AC105450.1, AC113398.2, AC118754.2, AC121338.1, AC123595.1, AC134349.1, AC135048.3, AC137590.2, AC142472.1, AC145285.3, AC233992.3, ACAP2,
ACBD4, ACBD5, ACO2, ACOT13, ACOT8, ACOX2, ACP2, ACSS2, ACTG1, ACTL6A, ACTMAP, ACTRT3, ACVR1, ADAM15, ADAM32, ADAMTS7P4, ADAP2, ADAT2, ADD3, ADGRB2, ADGRE5, ADGRL1, ADGRL2, ADM, ADRA1A,
ADRA2B, AEBP2, AFAP1, AGBL5, AGBL5-AS1, AGPAT4, AGTRAP, AHCYL2, AHSA1, AIDA, AIRIM, AJUBA, AKAP11, AKAP13, AKAP3, AKAP8L, AKAP9, AL008635.1, AL009181.1, AL031665.2, AL034374.1, AL034428.1, AL049874.3, AL109811.4, AL137856.1,
AL160291.1, AL161668.1, AL161756.1, AL162311.3, AL353600.1, AL353651.1, AL353708.1, AL353708.3, AL355990.2, AL357033.3, AL358933.1, AL359764.1, AL360012.1, AL392046.1, AL445190.1, AL445490.1, AL451085.1, AL590714.1, AL596094.1, AL627171.1, AL645939.4, AL691403.2, ALG10, ALG10B, ALG12,
ALG3, ALKBH1, ALKBH3, ALOXE3, AMN1-AS1, AMOTL1, ANAPC15, ANAPC16, ANAPC5, ANG, ANGEL1, ANGEL2, ANKAR, ANKHD1, ANKHD1-DT, ANKHD1-EIF4EBP3, ANKIB1, ANKMY2, ANKRA2, ANKRD13A, ANKRD16, ANKRD17, ANKRD19P, ANKRD24, ANKRD28,
ANKRD36B, ANKRD52, ANKRD54, ANKRD55-AS1, ANKS6, ANXA1, ANXA6, AP000769.2, AP000894.3, AP000911.1, AP001267.1, AP001432.1, AP003064.2, AP003123.1, AP2A2, AP2M1, AP2S1, AP4E1, AP5Z1, APEX1, API5, APOBEC3B, APP, APP-DT, APRT,
AQR, AREL1, ARF6, ARFGEF2, ARHGAP24, ARHGAP44, ARHGEF1, ARHGEF12, ARHGEF37, ARHGEF7-AS2, ARID1A, ARID5B, ARL14EP, ARL2, ARL2-SNX15, ARL6IP1, ARL8B, ARMC8, ARMH2, ARNT, ARPC1A, ARPP19, ASB4, ASB6, ASCC2,
ASIC3, ASS1P9, ATF3, ATG101, ATG13, ATG3, ATG4C, ATG5, ATIC, ATL3, ATN1, ATP13A1, ATP1B3, ATP2B4, ATP5F1A, ATP5F1B, ATP5F1D, ATP5IF1, ATP5MC2, ATP5MC3, ATP5MF, ATP5MF-PTCD1, ATP5MG, ATP5MJ, ATP6V0A1,
ATP6V0CP3, ATP6V1A, ATR, ATRAID, ATXN2L, ATXN7L3B, AURKA, AURKAIP1, AVL9, B3GNT4, B4GALT4, B4GAT1, B4GAT1-DT, BACH2, BAG3, BAMBI, BANP, BBOX1-AS1, BBS7, BCAP29, BCAR3, BCCIP, BCL10, BCL2L13, BCYRN1,
BDH2, BDKRB1, BHLHE22, BHLHE41, BKGD, BMI1, BMP1, BMP3, BMP4, BMPR1B, BMS1, BNC2, BNIP1, BNIP3L, BOD1, BOLA1, BORCS7, BPGM, BRK1, BROX, BRWD1, BSCL2, BTAF1, BTD, BTF3,
BTG1, BUB1B, BZW2, C10orf105, C10orf88, C11orf91, C11orf98, C12orf57, C15orf40, C19orf47, C1GALT1, C1orf105, C1orf174, C1orf53, C1QBP, C1QTNF9, C21orf91, C2CD2L, C2CD5, C4orf33, C5AR1, C6orf47, C6orf52, C6orf89, C8orf34-AS1,
C8orf44, C9orf40, C9orf85, CA13, CA2, CAB39L, CABP1, CACNB4, CACYBP, CALCB, CALD1, CALHM5, CALM3, CALU, CAMKMT, CAMLG, CAND1, CANT1, CAP1, CAPN2, CAPN7, CAPS2, CASP4, CASP8AP2, CAST,
CASZ1, CATSPERG, CATSPERT, CBFA2T2, CBLB, CBX2, CBX5, CBX7, CC2D2A, CCAR2, CCDC106, CCDC117, CCDC12, CCDC121, CCDC122, CCDC124, CCDC14, CCDC146, CCDC150, CCDC162P, CCDC163, CCDC174, CCDC18, CCDC191, CCDC77,
CCDC80, CCDC86, CCDC88C, CCDC9, CCDC90B, CCHCR1, CCL2, CCNA1, CCNC, CCNG1, CCNG2, CCNI2, CCNJL, CCT2, CCT8, CD151, CD164, CD320, CD34, CD36, CD59, CDC123, CDC20, CDC26, CDC42EP2,
CDCA3, CDCA7, CDK11A, CDK12, CDK5RAP1, CDK5RAP2, CDK7, CDKL3, CDKN1A, CDKN2A, CDKN2D, CDRT4, CEBPZOS, CELF1, CELF6, CENPP, CENPT, CENPU, CEP128, CEP164, CEP350, CEP43, CEP44, CEP57L1, CEP95,
CERS6, CERT1, CFAP20, CFAP206, CFAP20DC, CFAP70, CFAP77, CFB, CFDP1, CFL1, CFLAR-AS1, CGRRF1, CHCHD1, CHCHD2, CHCHD4, CHCHD5, CHD9, CHFR, CHN1, CHRNB1, CHST12, CHST2, CHTOP, CIAO3, CIC,
CIPC, CISH, CIT, CKAP2, CKAP2-DT, CLASP1, CLCN6, CLEC16A, CLIP1, CLN6, CLPX, CLTC, CMAHP, CMC2, CNNM1, CNOT12, CNOT6, CNOT9, CNTN2, COA5, COG3, COG4, COG6, COL12A1, COL25A1,
COL5A2, COL6A4P1, COMMD2, COMMD9, COPS2, COPS7A, COPS7B, COQ10A, COQ2, COQ4, COQ8B, COTL1, COX4I1, COX7A2, COX7C, COX8A, CPA4, CPB1, CPED1, CPNE1, CPNE3, CPSF1, CRADD, CREBL2, CREBZF,
CRELD2, CREM, CRK, CRKL, CRTC2, CSGALNACT1, CSHL1, CSKMT, CSNK1E, CSNK2A1, CSPG4, CSTF1, CSTPP1, CTH, CTPS1, CTSF, CTU1, CUEDC1, CUL4A, CUX1, CXorf38, CXXC1, CYB561D2, CYB5D2, CYP26B1,
DAGLA, DALRD3, DAND5, DAPK3, DAXX, DBF4, DBF4B, DBP, DCAF13, DCAF6, DCDC1, DCLRE1A, DCN, DCP1A, DCTN4, DCTN6, DCTN6-DT, DDA1, DDB2, DDIT3, DDIT4, DDX11, DDX11-AS1, DDX18, DDX19A-DT,
DDX23, DDX27, DDX39B, DDX39B-AS1, DDX3P2, DDX41, DDX46, DDX47, DDX5, DDX50, DDX55, DDX60L, DEDD, DEF8, DEMA1, DENND2B, DENND6A, DENND6A-DT, DENR, DEPDC1B, DEPDC5, DGCR8, DGKA, DHFR2, DHODH,
DHRS4L2, DHX29, DHX30, DHX36, DHX8, DIAPH1, DIAPH1-AS1, DISC1, DISP1, DLAT, DLX1, DLX3, DMAC2L, DMAP1, DMRTA2, DNAAF11, DNAAF6, DNAAF9, DNAH2, DNAJC1, DNAJC2, DNAJC24, DNAJC8, DNLZ, DNM2,
DOK1, DPAGT1, DPF2, DPH1, DPH2, DPH5, DPH5-DT, DPP4, DPP9, DPY19L4, DR1, DRC3, DRG2, DST, DSTYK, DTL, DTNA, DTYMK, DUSP6, DVL2, DVL3, DXO, DYNC1I2, DZANK1, DZIP1,
E2F4, E2F6, EAPP, ECD, ECE2, ECH1, EED, EEF1A1, EEF2, EEIG2, EFCAB12, EFEMP1, EFEMP2, EFNA5, EGF, EGFLAM, EGLN2, EGLN3, EHBP1-AS1, EHD4-AS1, EHF, EID1, EIF1, EIF1B, EIF2AK3,
EIF2AK4, EIF2B3, EIF2B5, EIF2D, EIF2S3, EIF3F, EIF3G, EIF3K, EIF3L, EIF4E1B, EIF4G1, EIF5, ELMOD2, ELOC, ELOVL1, ELOVL5, ELOVL6, ELP2, EMC4, EMC8, EME1, EMG1, EMG1-1, EMILIN1, EML2,
EMP1, ENDOD1, ENKD1, ENPP3, ENSA, ENSG00000120341, ENSG00000124593, ENSG00000126861, ENSG00000130703, ENSG00000133961, ENSG00000163156, ENSG00000166272, ENSG00000174840, ENSG00000176700, ENSG00000177337, ENSG00000184220, ENSG00000186369, ENSG00000196295, ENSG00000212127, ENSG00000212978, ENSG00000213061, ENSG00000213228, ENSG00000214439, ENSG00000215067, ENSG00000216331,
ENSG00000218180, ENSG00000223653, ENSG00000223745, ENSG00000224063, ENSG00000224149, ENSG00000224157, ENSG00000224358, ENSG00000224366, ENSG00000224467, ENSG00000224579, ENSG00000224786, ENSG00000225259, ENSG00000225422, ENSG00000225446, ENSG00000225969, ENSG00000226239, ENSG00000226445, ENSG00000226840, ENSG00000227028, ENSG00000227775, ENSG00000228242, ENSG00000228624, ENSG00000229068, ENSG00000229107, ENSG00000229539,
ENSG00000229922, ENSG00000229947, ENSG00000230021, ENSG00000230530, ENSG00000230946, ENSG00000231547, ENSG00000231793, ENSG00000232104, ENSG00000232788, ENSG00000233225, ENSG00000233396, ENSG00000233639, ENSG00000233664, ENSG00000233825, ENSG00000233858, ENSG00000235790, ENSG00000236307, ENSG00000236352, ENSG00000237166, ENSG00000237438, ENSG00000237797, ENSG00000237945, ENSG00000237980, ENSG00000238045, ENSG00000238156,
ENSG00000239332, ENSG00000239523, ENSG00000239969, ENSG00000242154, ENSG00000242242, ENSG00000243620, ENSG00000244036, ENSG00000244573, ENSG00000244627, ENSG00000245526, ENSG00000245552, ENSG00000245750, ENSG00000245904, ENSG00000245910, ENSG00000245958, ENSG00000246095, ENSG00000246250, ENSG00000246560, ENSG00000247199, ENSG00000248121, ENSG00000249057, ENSG00000249740, ENSG00000249743, ENSG00000250222, ENSG00000250299,
ENSG00000250424, ENSG00000251298, ENSG00000251535, ENSG00000251550, ENSG00000253549, ENSG00000253603, ENSG00000253623, ENSG00000253688, ENSG00000254275, ENSG00000254553, ENSG00000254890, ENSG00000254929, ENSG00000255104, ENSG00000255139, ENSG00000255234, ENSG00000255292, ENSG00000255432, ENSG00000255439, ENSG00000255507, ENSG00000255508, ENSG00000255568, ENSG00000256100, ENSG00000256206, ENSG00000256861, ENSG00000257345,
ENSG00000257569, ENSG00000257720, ENSG00000258086, ENSG00000258101, ENSG00000258457, ENSG00000258674, ENSG00000258704, ENSG00000258955, ENSG00000259132, ENSG00000259164, ENSG00000259171, ENSG00000259242, ENSG00000259251, ENSG00000259354, ENSG00000259467, ENSG00000259513, ENSG00000259953, ENSG00000260173, ENSG00000260342, ENSG00000260608, ENSG00000260729, ENSG00000260927, ENSG00000261002, ENSG00000261071, ENSG00000261242,
ENSG00000261717, ENSG00000262097, ENSG00000262879, ENSG00000263682, ENSG00000263809, ENSG00000263963, ENSG00000264057, ENSG00000264538, ENSG00000264920, ENSG00000265342, ENSG00000266913, ENSG00000267001, ENSG00000267360, ENSG00000267370, ENSG00000267598, ENSG00000267604, ENSG00000268797, ENSG00000268870, ENSG00000269476, ENSG00000269533, ENSG00000270024, ENSG00000270316, ENSG00000270344, ENSG00000270705, ENSG00000271002,
ENSG00000271099, ENSG00000271538, ENSG00000271853, ENSG00000271888, ENSG00000271991, ENSG00000272259, ENSG00000272525, ENSG00000272721, ENSG00000272980, ENSG00000272994, ENSG00000273025, ENSG00000273432, ENSG00000273537, ENSG00000273674, ENSG00000275198, ENSG00000275527, ENSG00000275589, ENSG00000276302, ENSG00000276991, ENSG00000277444, ENSG00000277602, ENSG00000277782, ENSG00000277981, ENSG00000277994, ENSG00000278050,
ENSG00000278144, ENSG00000278773, ENSG00000278896, ENSG00000279363, ENSG00000279708, ENSG00000279711, ENSG00000279884, ENSG00000279992, ENSG00000280151, ENSG00000280167, ENSG00000280277, ENSG00000280426, ENSG00000280671, ENSG00000281501, ENSG00000282836, ENSG00000282996, ENSG00000283263, ENSG00000283352, ENSG00000283619, ENTPD3-AS1, ENTREP2, ENY2, EP300, EP400P1, EPC1,
EPC1-AS1, EPHA3, EPHA5, EPHA5-AS1, EPHB1, EPHB4, ERBB2, ERBIN, ERCC1, ERCC6L2, ERCC6L2-AS1, ERH, ESPL1, ESR2, ESYT1, ETS1, ETV5, EVI2A, EVI5L, EXOC2, EXOSC1, EXOSC3, EXOSC7, FAAP20, FADS2,
FAHD1, FAM114A1, FAM135A, FAM149B1, FAM168A, FAM171A2, FAM174B, FAM174C, FAM180A, FAM185A, FAM193A, FAM204A, FAM20B, FAM21EP, FAM222A, FAM228B, FAM234A, FAM3C, FAM47E, FAM47E-STBD1, FAM87B, FAN1, FANCG, FANCM, FANK1,
FANK1-AS1, FAP, FAR2, FARSA, FASTKD1, FASTKD2, FASTKD5, FBH1, FBLL1, FBLN2, FBLN5, FBXL12, FBXL13, FBXL6, FBXO24, FBXO31, FBXO36, FBXO38, FBXO4, FBXO45, FBXO8, FBXW11, FCF1, FCGRT, FENDRR,
FERRY3, FGD4, FGF1, FGF10-AS1, FHAD1, FIRRE, FIZ1, FKBP15, FKBP3, FKBP8, FKBP9, FKTN, FKTN-AS1, FLRT3, FMC1, FMC1-LUC7L2, FMNL1, FMOD, FNDC3A, FNDC3B, FOXA1, FOXA3, FOXD3-AS1, FOXI3, FOXJ3,
FOXK2, FOXP2, FRA10AC1, FRMD5, FRS3, FSCN1, FTL, FTO, FTSJ3, FUNDC2, FUS, FUZ, FXR2, FYCO1, FYN, FZD1, GABARAP, GAD1, GADD45B, GADD45GIP1, GAK, GALK2, GALM, GALNT12, GALNT4,
GALNTL6, GANC, GARNL3, GARS1, GART, GAS5, GAS6, GAS7, GASK1B, GASK1B-AS1, GATA3, GATA3-AS1, GATAD1, GATAD2B, GATM, GBA1, GBA1LP, GBE1, GBF1, GCFC2, GCLC, GDF15, GDI2, GEMIN6, GET3,
GFI1, GFM1, GFM2, GFOD2, GGA1, GH1, GHITM, GIN1, GINS4, GIT2, GLB1L3, GLYCTK, GMCL1, GMNN, GMPPA, GNAI2, GNAL, GNAT1, GNS, GOLGB1, GORASP1, GOSR1, GPATCH8, GPN1, GPNMB,
GPR107, GPR108, GPR137, GPRC5B, GRB2, GREM2, GRIK1-AS3, GRN, GSPT1, GSTCD, GSTP1, GTF2A1, GTF2B, GTF2IP12, GTF3C3, GTF3C5, GTPBP3, GTSE1, GTSE1-DT, GTSF1, GVQW3, GYS1, GZF1, H2AC20, H2AC21,
H2BC21, H2BC27P, H2BC6, H3-3B, H3C1, H3C9P, H3P41, H4C16, H4C5, H4C8, HACD2, HACE1, HACL1, HADHA, HADHB, HAGH, HARBI1, HARS1, HARS2, HAUS1, HAUS6, HBP1, HCFC1, HCFC1R1, HCG15,
HDAC11, HDAC4, HDAC4-AS1, HDAC9, HDGF, HDHD2, HECTD1, HECTD3, HECW2, HELQ, HEMK2, HEXA, HEXA-AS1, HEXIM1, HEY2, HHIP, HIBCH, HIF1AN, HJURP, HJV, HLA-F, HM13-IT1, HMBOX1, HMG20A, HMGA1,
HMGB1, HNRNPA1, HNRNPH1, HNRNPH3, HNRNPLL, HNRNPU, HOOK1, HOTAIR, HOXB3, HOXB6, HOXD1, HOXD11, HP1BP3, HPGD, HRCT1, HRH1, HS2ST1, HSF4, HSP90AB1, HSPA5, HSPA6, HSPA9, HSPBAP1, HTD2, HTT,
HTT-AS, IARS1, IARS2, ICE2, ICMT-DT, IDH1, IDH3A, IDI1, IFI44, IFIT2, IFIT5, IFITM10, IFRD2, IFT38, IFT46, IFT54, IFTAP, IGF2BP1, IGFBP5, IL17RD, IL1RN, IL4R, ILF2, ILF3, ILF3-DT,
ILK, IMMT, IMPACT, INCA1, ING5, INKA2, INO80, INO80B, INO80B-WBP1, INPP5K, INSIG2, INTS10, INTS12, INTS4, INTS6, INTS6-AS1, INTS7, INTS9, IP6K2, IPO11, IPPK, IQGAP2, IQUB, IRF7, IRF9,
IRGQ, ISL2, ISLR2, ISY1, ISY1-RAB43, ITGA10, ITGAV, ITPR1, ITPR1-DT, JARID2, JCHAIN, JMJD4, JMJD6, JUNB, KANSL1, KANSL3, KAT5, KBTBD11, KBTBD4, KBTBD6, KBTBD6-DT, KCNB1, KCNIP2-AS1, KCNQ1OT1, KCTD1,
KCTD10, KCTD21, KCTD7, KDM2B, KDM5A, KDM5C, KDM8, KGD4, KHDRBS1, KHSRP, KIAA0319L, KIAA0586, KIAA0825, KIAA1217, KIAA2013, KIF13A, KIF1C, KIF27, KLC4, KLF6, KLHDC1, KLHDC10, KLHL22, KLHL28, KLRK1,
KNL1, KNTC1, KPNA6, KRR1, KRTAP1-5, KRTAP2-3, KXD1, LAMB2, LAMP1, LAMTOR1, LAMTOR3, LAMTOR5-AS1, LARP4, LARP4B, LARS2, LBR, LBX1-AS1, LCMT1, LCMT1-AS1, LDHB, LEF1, LEF1-AS1, LEMD2, LEO1, LHX1,
LHX1-DT, LHX6, LHX9, LIMA1, LIN28B, LINC00472, LINC00517, LINC00667, LINC00680, LINC00877, LINC01228, LINC01270, LINC01273, LINC01547, LINC01551, LINC01716, LINC01730, LINC01776, LINC01778, LINC01923, LINC01925, LINC01960, LINC01962, LINC02068, LINC02288,
LINC02366, LINC02458, LINC02587, LINC02608, LINC02609, LINC02709, LINC02731, LINC02843, LINC02955, LINC03013, LINC03050, LIPA, LMNA, LNC-LBCS, LNCATV, LNCTAM34A, LOC100129434, LOC100130612, LOC100422225, LOC100507250, LOC101927269, LOC101927822, LOC101928893, LOC101929657, LOC102723834,
LOC105372480, LOC105372558, LOC105373496, LOC107984643, LOC124901355, LOC124903031, LOC124904686, LOC127814295, LOC645482, LONP2, LONRF1, LOXL1, LOXL1-AS1, LOXL3, LPCAT3, LRBA, LRCH4, LRIF1, LRP12, LRP3, LRP6, LRPPRC, LRRC41, LRRD1, LRSAM1,
LSG1, LSM5, LTA4H, LTAP1, LTBP1, LUC7L, LURAP1L, LURAP1L-AS1, LY6K, LYSMD1, MACF1, MAD1L1, MAF, MAF1, MAGI2, MALAT1, MAMDC2-AS1, MAMSTR, MAN1A1, MAN2C1, MANF, MAOA, MAP1B, MAP1LC3B, MAP2K2,
MAP2K6, MAP3K1, MAP4K1, MAP4K5, MAPK10, MAPK14, MAPK6, MAPK6-DT, MAPKAP1, MAPKAPK3, MAPKBP1, MARS1, MASP1, MASTL, MATN1-AS1, MATR3, MAU2, MAX, MAZ, MBD5, MBD6, MBNL3, MBOAT1, MBTPS2, MCC,
MCCC1, MCL1, MCMBP, MCOLN1, MDH1, MDH1B, MECOM, MED15, MED16, MED20, MED22, MED23, MED27, MED4, MED8, MEF2C-AS1, MEGF8, MEPCE, METTL13, METTL17, METTL23, METTL2A, METTL3, MFAP5, MFHAS1,
MFRP, MFSD11, MGLL, MGME1, MGRN1, MGST3, MIATNB, MIB1, MICAL2, MIDEAS, MINCR, MINDY2, MINDY2-DT, MINPP1, MIPEP, MIR100HG, MIR17HG, MIR193BHG, MIR199A1, MIR3124, MIR3189, MIR3665, MIR3912, MIR3913-1, MIR3926-2,
MIR3928, MIR4289, MIR4479, MIR4521, MIR4672, MIR4757, MIR574, MIR6068, MIR638, MISP3, MITD1, MKI67, MKKS, MKRN1, MLEC, MLF1, MLF1-DT, MLF2, MMACHC, MMP19, MMP20, MOB4, MORC2, MOSMO, MPC2,
MPDU1, MPDU1-AS1, MPLKIP, MRC2, MRFAP1L1, MRPL1, MRPL11, MRPL16, MRPL19, MRPL24, MRPL27, MRPL3, MRPL30, MRPL35, MRPL39, MRPL45, MRPL58, MRPS10, MRPS14, MRPS15, MRPS17, MRPS18B, MRPS18C, MRPS22, MRPS23,
MRPS24, MRPS31, MRTFA, MSANTD3, MSRB1, MSTO1, MT-ND4, MT-ND4L, MT-TA, MT-TC, MT-TH, MT-TL2, MT-TN, MT-TP, MT-TR, MT-TS2, MT-TY, MT1A, MT1IP, MTCL1, MTCO3P12, MTCYBP35, MTERF1, MTERF4, MTHFR,
MTMR12, MTMR9, MTND4P24, MTND5P11, MTND6P3, MTOR, MTR, MTREX, MTTP, MTUS1, MUTYH, MYL6, MYL6B-AS1, MYO1B, MYO1C, MYO9A, MYOM3, MYORG, N4BP1, NAA50, NAA50P2, NAALADL2, NABP1, NACA, NAPA,
NAXE, NBPF1, NCAPG2, NCBP1, NCBP3, NCEH1, NCOA7, NDC1, NDEL1, NDFIP2, NDFIP2-AS1, NDRG1, NDRG3, NDRG4, NDST1, NDUFA13, NDUFA9, NDUFAF1, NDUFAF3, NDUFB4, NDUFB7, NDUFC2, NDUFC2-KCTD14, NDUFS2, NDUFS3,
NDUFS4, NEAT1, NECAP2, NECTIN3, NEDD4, NEK2, NEK2-DT, NEK3, NEK4, NEK5, NEK6, NEUROG2, NEXN, NFE2L2, NFIB-AS1, NFIX, NFKBIB, NFYC, NHERF2, NHLRC2, NHSL1, NIPSNAP2, NKAP, NKAPP1, NKX2-4,
NKX3-2, NLK, NLRP1, NLRP12, NMD3, NME1, NME1-NME2, NMT1, NOC3L, NOL7, NOL8, NOP10, NOP16, NOP58, NORAD, NOSIP, NPIPB14P, NPLOC4, NPM1, NPRL2, NR1H2, NR1H3, NR2C2AP, NR2F1, NR2F1-AS1,
NR3C1, NREP, NRM, NRN1, NSA2, NSFL1C, NSL1, NSMAF, NSUN3, NTAN1, NTHL1, NTNG1, NUCKS1, NUDCD1, NUDCD3, NUDT13, NUDT17, NUDT5, NUDT9, NUF2, NUFIP1, NUFIP2, NUP107, NUP153, NUP205,
NUP35, NUP50, NUP54, NUP88, NUP93, NUS1, NUTM1, NXT1, OAZ2, OCIAD1, OCLN, ODAD3, OGA, OGN, OLIG3, ORC4, ORMDL1, ORMDL2, ORMDL3, OSGEP, OSMR, OSTM1, OTP, OTUB1, OTUD6B,
OTUD7B, P4HTM, PABPN1, PAM, PANK2, PANK3, PAPOLG, PARL, PARP3, PATL1, PATL1-DT, PAX9, PBK, PBX2, PCBP2, PCDH10, PCDH10-DT, PCDHB7, PCDHGA12, PCID2, PCIF1, PCLAF, PCNP, PCNT, PCNX4,
PCNX4-DT, PCSK7, PCYT1A, PDCD6, PDCL, PDE6D, PDGFRA, PDX1, PDZD7, PEAK1, PEF1, PER2, PES1, PEX1, PEX12, PEX13, PEX14, PEX3, PFDN1, PGAP2, PGK1, PGLS, PGLS-DT, PHAX, PHB1,
PHB2, PHF12, PHF20L1, PHF5A, PHGDH, PIAS2, PIGC, PIGL, PIGM, PIH1D1, PIK3C2B, PIK3C3, PIKFYVE, PIP4P1, PIP5K1A, PIP5KL1, PIPOX, PITX1, PITX1-AS1, PKD1L2, PKN1, PKN3, PLA2G6, PLAC9, PLAGL2,
PLAU, PLCD3, PLCXD2, PLEKHG2, PLEKHH2, PLK1, PLK3, PLOD3, PLXDC1, PLXNA4, PMM1, PMPCB, PMS1, PMVK, PNISR, PNKD, PNN, PNPLA6, POFUT1, POGK, POGLUT1, POLH, POLK, POLR1B, POLR1H,
POLR1HASP, POLR2J4, POLR3B, POLR3C, POLR3E, POLR3F, POM121, POMP, POP1, POSTN, POT1, POU6F2, PPEF1, PPFIBP1, PPIP5K2, PPM1B, PPP1CB, PPP1R10, PPP1R11, PPP1R15A, PPP1R35, PPP1R3E, PPP1R8, PPP1R9A-AS1, PPP2CB,
PPP2R5D, PPP2R5E, PPP3CB, PPP3CB-AS1, PPP5D1P, PPP6R1, PRCC, PRDM4, PRECSIT, PREPL, PREX2, PRH1, PRH1-PRR4, PRIM2, PRKAB1, PRKAR2A-AS1, PRKCI, PRKCSH, PRKRIP1, PRMT1, PRMT5, PRMT5-DT, PROK2, PRPF4, PRPF40B,
PRPF8, PRPSAP1, PRR4, PRRC2C, PRRG2, PRRX2, PRXL2B, PSMA1, PSMB3, PSMB4, PSMB5, PSMB6, PSMC2, PSMC5, PSMD1, PSMD13, PSMD3, PSME4, PSMF1, PSMG4, PSORS1C1, PSTK, PTBP1, PTCD1, PTCSC3,
PTEN, PTENP1, PTGES3P4, PTGFR, PTGIR, PTGR1, PTMA, PTPA, PTPN14, PTPN23-DT, PTS, PTX3, PURB, PUS10, PYGO1, PYROXD2, QTRT2, RAB11A, RAB11FIP5, RAB18, RAB26, RAB2A, RAB30, RAB34, RAB3D,
RAB3GAP1, RAB6A, RAB7A, RABEPK, RABGGTA, RACGAP1, RAD51AP1, RAD51B, RAD54L, RAF1, RALGDS, RAN, RANBP10, RAP2A, RARS1, RASSF8, RASSF8-AS1, RBIS, RBL1, RBM11P1, RBM12, RBM14, RBM14-RBM4, RBM22, RBM28,
RBM39, RBM45, RBM5, RBMS3, RBMS3-AS3, RBPJ, RBPMS-AS1, RC3H2, RCAN1, RCAN2, RCC1, REL, REXO4, RFC1, RFX1, RFX3, RFX8, RGS3, RGS4, RGS5, RHEB, RIDA, RIMOC1, RIN3, RIOK2,
RLF, RMC1, RMDN1, RMP64, RN7SL444P, RN7SL525P, RN7SL774P, RNA5SP283, RNA5SP490, RNA5SP531, RNASE4, RNASEK, RNASEK-C17orf49, RND3, RNF114, RNF115, RNF139, RNF139-DT, RNF146, RNF182, RNF185, RNF214, RNF220, RNF34, RNF8,
RNFT1, RNFT1-DT, RNFT2, RNGTT, RNH1, RNU1-38P, RNU11, RNU4ATAC16P, RNU5A-1, RNU5E-4P, RNU6-39P, RNU6-559P, RNU6-823P, RNU6-826P, RNU6-9, RNU6-921P, RNU6-930P, RNU7-27P, RNVU1-2A, RNY1P9, RNY3, ROBO4, RORA-AS1, RPAIN, RPE,
RPF1, RPGRIP1L, RPL10A, RPL11, RPL12, RPL13A, RPL13AP27, RPL17, RPL17-C18orf32, RPL18A, RPL22, RPL26, RPL27, RPL29, RPL32, RPL32P23, RPL34, RPL34-DT, RPL37, RPL37A, RPL37A-DT, RPL41, RPL5, RPL6, RPL7A,
RPL7L1P9, RPL8P5, RPLP0P12, RPLP0P2, RPN1, RPP14, RPP30, RPS13P8, RPS14, RPS20, RPS27, RPS3, RPS3A, RPS6, RPS6KB2, RPS7, RPSAP31, RPSAP36, RRAGC, RRAGC-DT, RRP15, RRP8, RRP9, RSAD1, RSBN1,
RSPO2, RSPRY1, RSRC1, RSRP1, RTTN, RUSF1, RUSF1-DT, RWDD1, S100A1, S100A13, S100A2, S100PBP, SACM1L, SAE1, SAMD4A, SAMD4B, SAR1B, SARNP, SART3, SASS6, SATB2, SAV1, SC5D, SCAF11, SCAMP3,
SCG5-AS1, SCN8A, SCNN1A, SCYL3, SDAD1, SDC2, SDCBP2, SDE2, SDHAF3, SDHAP1, SDHD, SDK2, SEC11C, SEC13, SEC1P, SEC22B, SEC23IP, SEC31A, SEC61A2, SEC61G, SEC61G-DT, SEL1L, SELENOF, SEMA3E, SENP7,
SENP8, SEPSECS, SEPTIN11, SERF2, SERINC5, SERPINE1, SESN1, SETD1A, SETD6, SETDB2, SETMAR, SF3A3, SF3B3, SF3B6, SFRP1, SFRP2, SFXN3, SGK3, SGTB, SH2D6, SH3BP5L, SH3GL1, SH3RF2, SHARPIN, SHC4,
SHLD1, SHPRH, SIAE, SIL1, SIN3A, SIRT2, SIRT3, SIRT6, SIX1, SIX4, SKA3, SKIC8, SKIDA1, SKP1, SLAIN1, SLC16A1, SLC1A5, SLC22A5, SLC25A1, SLC25A32, SLC2A4RG, SLC30A6, SLC30A6-DT, SLC31A1, SLC33A1,
SLC35A5, SLC35E4, SLC35F2, SLC36A1, SLC38A2, SLC38A4, SLC38A9, SLC39A10, SLC39A13, SLC39A3, SLC39A6, SLC39A9, SLC3A2, SLC43A1, SLC43A3, SLC44A1, SLC49A4, SLC4A1AP, SLC52A1, SLC52A2, SLC5A6, SLC66A3, SLC6A4, SLC7A2, SLC9A8,
SLF1, SLIRP, SLMAP, SLX4IP, SLX9, SMAD3, SMAP2, SMARCA2, SMARCC2, SMARCD2, SMARCE1, SMC3, SMCHD1, SMCR8, SMG7, SMG7-AS1, SMG8, SMIM10L2B, SMNDC1, SMPD3, SMU1, SMURF2, SMYD4, SNAP23, SNAP47,
SNAPC3, SNCA, SNCB, SNHG1, SNHG11, SNHG17, SNHG21, SNHG3, SNHG32, SNHG5, SNIP1, SNORA57, SNORD118, SNORD15A, SNORD25, SNORD26, SNORD27, SNORD48, SNORD50B, SNORD54, SNORD58B, SNORD59A, SNORD84, SNRNP27, SNRNP40,
SNRPA, SNRPB2, SNX1, SNX21, SNX25, SNX27, SNX30, SNX30-DT, SNX5, SNX8, SOCS2, SOCS4, SON, SOWAHA, SOX13, SOX6, SOX9, SOX9-AS1, SP2, SP3, SPA17, SPACA5, SPAG4, SPAG8, SPARC,
SPARCL1, SPART, SPATA24, SPECC1, SPEF1, SPEF2, SPIDR, SPMAP2L, SPON1, SPRING1, SPRY1, SPTB, SQSTM1, SRI, SRP54, SRPK2, SRRM2, SRRM2-AS1, SRRM3, SRRM5, SRSF10, SRSF2, SRSF3, SRSF4, SRSF7,
SS18L2, SSBP1, SSBP2, SSC5D, SSH1, ST13P4, ST3GAL2, ST6GALNAC6, STAM-DT, STAT1, STAT3, STAT6, STAU2-AS1, STIL, STIP1, STK3, STRIP1, STUM, STX16, STX16-NPEPL1, STX18, STX18-AS1, STX4, SUCLA2, SUDS3,
SUGCT, SUGP1, SUGT1, SUGT1-DT, SULT1B1, SULT6B1, SUPT16H, SUPT7L, SUSD1, SWT1, SYBU, SYCE3, SYMPK, SYNJ2BP, SYNJ2BP-COX16, SYNPO2, SYT14, SYT17, SYT7, SZRD1, SZT2, TAB1, TACO1, TADA3, TAF1D,
TAF2, TAF3, TAF4, TAF5L, TAF5LP1, TAF6L, TAL1, TANGO6, TAOK3, TARDBP, TARS2, TATDN3, TBC1D1, TBC1D19, TBC1D2, TBC1D22A, TBC1D23, TBC1D32, TBCD, TBL3, TBPL1, TBR1, TBX6, TCAF1, TCAM1P,
TCF3, TCF4, TCHP, TDG, TDP2, TDRD3, TECR, TEFM, TERF2, TEX2, TEX26-AS2, TEX55, TFAP2A, TFAP4, TFEB, TGDS, TGFBI, THADA, THAP11, THAP12, THAP2, THAP9, THAP9-AS1, THBS4, THBS4-AS1,
THG1L, THOC6, THRAP3, THUMPD1, TIGAR, TIMM10, TIMM22, TIMM29, TIMM8B, TIMM9, TIMP1, TKT, TLE1, TLE4, TLNRD1, TLR5, TLX2, TMCC1, TMCC1-DT, TMCO1, TMED10, TMED9, TMEFF2, TMEM101, TMEM109,
TMEM109-DT, TMEM115, TMEM120B, TMEM121, TMEM128, TMEM160, TMEM17, TMEM170A, TMEM175, TMEM183A, TMEM184C, TMEM259, TMEM33, TMEM39A, TMEM41A, TMEM43, TMEM44, TMEM62, TMEM70, TMEM87A, TMEM9, TMOD1, TMX3, TNFRSF11B, TNFRSF8,
TNFSF10, TNK2, TNPO2, TNRC6B, TNRC6C, TOE1, TOGARAM1, TOM1L2, TOMM20, TOMM40L, TOMM6, TOP3A, TOP3B, TOR1A, TOR1AIP1, TOR2A, TPD52L1, TPI1, TPM4, TRA2B, TRAF2, TRAF5, TRAPPC9, TRCR1, TRIB1,
TRIM28, TRIM36, TRIM41, TRIM44, TRIM52, TRIM59, TRIM61, TRIM69, TRIP10, TRIP12, TRIP4, TRMT10A, TRMT13, TRMT1L, TRNAU1AP, TRUB1, TRUB2, TSC2, TSC22D4, TSLIG2, TSLIG3B, TSNAXIP1, TSSC4, TSSK6, TSTD2,
TTC14, TTC14-DT, TTC21A, TTC28, TTC32, TTC33, TUBA1A, TUBA1C, TUBB3, TUBGCP3, TUSC3, TUT1, TWIST1, TXNIP, TXNRD1, TYW2, U47924.2, UBAC2, UBAP1, UBAP2L, UBB, UBC, UBE2D1, UBE2D3, UBE2F,
UBE2F-SCLY, UBE2G1, UBE2H, UBE2V1, UBE2V1P4, UBE2Z, UBE3C, UBL7, UBL7-DT, UBOX5, UBXN11, UBXN2B, UBXN6, UFC1, UGGT1, ULK2, UNC45A, UNC50, UNC5B, UNC80, UNK, UPF2, UQCC6, UQCRC2, UQCRH,
URB1, URB2, UROD, UROS, USF2, USP21, USP28, USP3, USP30, USP31, USP35, USP36, USP40, USP42, USP48, USP5, USP8, USPL1, UTP11, UTP15, UTP20, UTP25, UTRN, UVRAG, VAC14,
VAT1L, VCAN, VCP, VCPIP1, VDAC2, VEPH1, VGLL2, VHL, VIPAS39, VKORC1, VMP1, VOPP1, VPS13B, VPS13B-DT, VPS13C, VPS13D, VPS25, VPS33A, VPS35L, VPS39, VPS45, VPS51, VPS8, VRTN, VSIR,
VTA1, VTRNA1-1, VTRNA1-2, VWA5A, WASF2, WASHC2A, WASHC2C, WASHC2FP, WASHC4, WBP2, WDFY1, WDHD1, WDPCP, WDR11, WDR11-DT, WDR24, WDR31, WDR36, WDR37, WDR53, WDR70, WDR82, WDR91, WEE2-AS1, WHR1,
WIPF2, WIZ, WNK1, WRAP73, WRNIP1, XPNPEP1, XPO5, XPO6, XPOT, XTBD1, XXYLT1, XYLB, YAP1, YARS1, YIPF2, YJU2, YLPM1, YME1L1, YTHDC1, YWHAZ, Y_RNA, Z94721.1, Z95114.4, Z99774.1, ZBED5,
ZBED5-AS1, ZBED6, ZBTB17, ZBTB35, ZBTB37, ZBTB40, ZBTB43, ZBTB45, ZBTB8B, ZC3H10, ZC3H11A, ZC3HC1, ZCCHC4, ZCWPW1, ZDBF2, ZDHHC16, ZDHHC17, ZDHHC4, ZDHHC5, ZEB2, ZEB2-AS1, ZFC3H1, ZFHX2, ZFP1, ZFP36,
ZFP37, ZFYVE19, ZFYVE26, ZIC1, ZIC2, ZKSCAN5, ZKSCAN8, ZMYM3, ZMYND8, ZNF106, ZNF136, ZNF140, ZNF141, ZNF169, ZNF175, ZNF180, ZNF182, ZNF19, ZNF213, ZNF213-AS1, ZNF221, ZNF225, ZNF225-AS1, ZNF230, ZNF230-DT,
ZNF271P, ZNF286A, ZNF292, ZNF329, ZNF350, ZNF417, ZNF420, ZNF43, ZNF433-AS1, ZNF443, ZNF484, ZNF500, ZNF518A, ZNF524, ZNF527, ZNF529, ZNF529-AS1, ZNF548, ZNF576, ZNF579, ZNF585A, ZNF585B, ZNF586, ZNF594, ZNF594-DT,
ZNF605, ZNF609, ZNF614, ZNF623, ZNF649, ZNF671, ZNF680, ZNF687, ZNF687-AS1, ZNF688, ZNF689, ZNF701, ZNF702P, ZNF704, ZNF764, ZNF775, ZNF776, ZNF782, ZNF785, ZNF827, ZNF837, ZNF839, ZNHIT1, ZNHIT3, ZNHIT6,
ZNRF3, ZPR1, ZRANB2, ZRANB2-DT, ZSCAN16-AS1, ZSCAN22, ZSCAN25, ZSCAN26, ZSCAN30, ZSCAN31, ZSCAN5A, ZSCAN5A-AS1, ZSWIM3, ZSWIM8, ZZEF1
